Organism: Drosophila melanogaster
Source: Alliance of Genome Resources disease annotations
Evidence codes: IEA electronic annotation

Associated genes (2):
- lectin-29Ca (lectin-29Ca): implicated via orthology, IEA based on Klrk1 (Rno)
- lectin-21Cb (lectin-21Cb): implicated via orthology, IEA based on Klrk1 (Rno)

Further genes annotated to more specific terms (4):
CrebB, CG31115, srl, Mtap

Disease: histiocytoma
A neoplasm containing HISTIOCYTES. Important forms include BENIGN FIBROUS HISTIOCYTOMA; and MALIGNANT FIBROUS HISTIOCYTOMA.
Identifier: DOID:4231
Synonyms: histiocytomas
Parent terms: is a connective tissue benign neoplasm; is a Fibrous Tissue Neoplasms
Child terms with annotated genes: malignant fibrous histiocytoma (2); fibrous histiocytoma (2)
